# nucleoside diphosphate kinase activity

Organism: Xenopus tropicalis
Source: Gene Ontology annotations
Aspect: molecular function
Evidence codes: IBA biological aspect of ancestor; IEA electronic annotation; ISS sequence or structural similarity

Catalysis of the reaction: ATP + nucleoside diphosphate = ADP + nucleoside triphosphate.

Genes annotated directly (4):
- ak7 (adenylate kinase 7): enables, IBA
- ak8 (adenylate kinase 8): enables, IEA; ISS
- ak9 (adenylate kinase 9): enables, IBA
- cmpk2 (cytidine monophosphate (UMP-CMP) kinase 2, mitochondrial): enables, IBA

Genes annotated directly: enables, IEA (5):
ak1, cmpk1, nme5, nme7, nme9

Genes annotated directly: enables, IEA; IBA (6):
- ak4 (adenylate kinase 4)
- ak5 (adenylate kinase 5)
- nme2 (NME/NM23 nucleoside diphosphate kinase 2)
- nme3 (NME/NM23 nucleoside diphosphate kinase 3)
- nme4 (NME/NM23 nucleoside diphosphate kinase 4)
- nme6 (NME/NM23 nucleoside diphosphate kinase 6)

Identifier: GO:0004550
Synonyms: nucleoside-diphosphate kinase activity
Parent terms: is a phosphotransferase activity, phosphate group as acceptor; is a nucleobase-containing compound kinase activity
